Organism: Caenorhabditis elegans
Source: Gene Ontology annotations
Aspect: molecular function
Evidence codes: IBA biological aspect of ancestor; IEA electronic annotation

Genes annotated directly (1):
- Y48E1C.2: enables, IEA; IBA

GO term: carnosine N-methyltransferase activity
Catalysis of the reaction: S-adenosyl-L-methionine + carnosine = S-adenosyl-L-homocysteine + anserine + H+.
Identifier: GO:0030735
Parent terms: is a S-adenosylmethionine-dependent methyltransferase activity
